GO term: mRNA 3'-end processing
Species: Nakaseomyces glabratus CBS 138
Database: Gene Ontology annotations
Description: Any process involved in forming the mature 3' end of an mRNA molecule.
Identifier: GO:0031124
Synonyms: mRNA 3' end processing
Parent terms: is a mRNA processing; is a RNA 3'-end processing
Child terms with annotated genes: co-transcriptional mRNA 3'-end processing, cleavage and polyadenylation pathway (4)
Aspect: biological process
Evidence codes: IEA electronic annotation

Genes annotated directly: acts upstream of or within, IEA (4):
- CAGL0D06182g
- CAGL0E03179g
- CAGL0F06479g
- CAGL0M04081g

Further genes annotated to more specific terms (2):
- CAGL0J07810g
- CAGL0B04037g
